GOBP_C_C_CHEMOKINE_RECEPTOR_CCR7_SIGNALING_PATHWAY
Mus musculus, MSigDB 2026.2.Mm, GO biological process

C-C chemokine receptor CCR7 signaling pathway

Exact source: GO:0038118

Members (5):
- Ccl19 (C-C motif chemokine ligand 19)
- Ccl21a (C-C motif chemokine ligand 21 (serine))
- Ccl21b (C-C motif chemokine ligand 21B (leucine))
- Ccr7 (C-C motif chemokine receptor 7)
- Trem2 (triggering receptor expressed on myeloid cells 2)
